Organism: Homo sapiens
Source: Harmonizome dataset DISEASES Text-mining Gene-Disease Association Evidence Scores
Set type: disease
Association: gene-disease associations from automated text-mining of biomedical literature
Measurement: association by text-mining

Genes (215):
TYR PMEL NLRP1 TYRP1 DCT MYG1 FBXO11 MITF CAT AIRE PCBD1 MCHR1 MLANA STX17 SMOC2 PTPN22 SLC50A1 CD4 FOXD3 HLA-A STRN3 H3-4 TPO CTLA4 DDR1
TBP NUDT10 SAXO6 PRDX5 ASIP GPX1 SOD2 BCO2 GPX5 GPX4 MC1R HLA-C PAH BACH2 XIRP1 TG RPL13 PTPN12 TSBP1 PTPRD RNASET2 IL2 XBP1 SYNC NPS
FGF2 RAB38 TOB2 CDK5RAP1 GCH1 SLC36A4 POMC TDO2 RPL39L FOXP3 VIT KITLG PTPN11 IL20RA NUDT6 DDC CEP43 EDN1 ICAM1 GCHFR KRT39 IKZF4 TXNDC5 CD3G CBLIF
C1QTNF6 CD79A LGI3 OCA2 MSRB1 EIF4A1 IL2RA COMT CLTA PYDC1 GAD2 IL22RA2 NPY CREB1 MUC15 MAGEA3 IFNA13 UBASH3A GZMB CCN3 COL12A1 HSPA4 SEPTIN4 ZNHIT2 EHF
MIF HLA-DQA2 OBSCN TH MAOA PRF1 MAN1A1 GSTM1 PAX3 CXCR3 CALR IFNLR1 NDUFA5 F2RL1 QDPR GAST SH2B3 TXN HLA-DRB1 TNF SIAE RHO ZMIZ1 NCAM1 KPNA1
CSF2 CD160 FN1 IFNE PAAF1 HLA-B GSTA3 GSTA2 GSTA4 CCR6 TAC1 ACP5 GSTA1 UVRAG TPH1 C4A HLA-G KLRD1 TP53 NFIA HERC2 PSMB8 NFIB TSLP IFNL2
AHR PPP1R12A BATF2 AQP3 CLEC11A IL17A PSMB10 TNFRSF1B TMBIM6 EDNRB CLEC2A NFE2L2 CD80 KIT GSTT4 GSTT1 CD2BP2 IL10RB RANBP2 HCG4P11 HLA-F PITPNM1 HLA-DQA1 PTBP2 ASMT
MELK NDUFB8 INS HNF1A LAD1 CD207 PTPN3 KLRC2 BTNL2 IFNA1 LPO EDN3 SOX10 NFIC NFIX FLNA MINK1 PKD2L1 RERE IL22RA1 CD59 CARD8 NLRC4 DNAH5 IL4
FOXN1 CALCA RPGRIP1L RD3 G6PD PRPH2 HECA CLN6 MS4A2 RBP3 DRD5 BTLA RAET1E TNC MFRP

Gene list: vitiligo
A disorder consisting of areas of macular depigmentation, commonly on extensor aspects of extremities, on the face or neck, and in skin folds. Age of onset is often in young adulthood and the condition tends to progress gradually with lesions enlarging and extending until a quiescent state is reached. (Experimental Factor Ontology, EFO_0004208)
